endosome organization
Dictyostelium discoideum, Gene Ontology annotations

A process that is carried out at the cellular level which results in the assembly, arrangement of constituent parts, or disassembly of endosomes.

Identifier: GO:0007032
Synonyms: endosome organisation
Parent terms: is a vesicle organization; part of endomembrane system organization
Child terms with annotated genes: endosomal lumen acidification (5)
Aspect: biological process
Evidence codes: IBA biological aspect of ancestor; IEA electronic annotation; IMP mutant phenotype

Genes annotated directly (9):
- dnajc13 (hypothetical protein): involved in, IEA
- dymA (dynamin like protein): involved in, IMP PMID:9880338
- vps11 (7-fold repeat in clathrin and VPS proteins repeat-containing protein): involved in, IBA
- DDB_G0282233 (hypothetical protein): acts upstream of or within, IMP PMID:27170354
- vps18 (7-fold repeat in clathrin and VPS proteins repeat-containing protein): involved in, IBA
- apm3 (clathrin-adaptor medium chain AP-3): involved in, IMP PMID:17010123
- apm1 (clathrin-adaptor medium chain AP-1): involved in, IMP PMID:12802059
- lvsA (BEACH domain-containing protein): acts upstream of or within, IMP PMID:11865029
- DDB_G0288569 (hypothetical protein): involved in, IMP PMID:30061306; IBA

Further genes annotated to more specific terms (5):
- DDB_G0283855 (hypothetical protein)
- abcG18 (ABC transporter G family protein)
- abcG2 (ABC transporter G family protein)
- rtoA (hypothetical protein)
- racH (Rho GTPase)
